Organism: Caenorhabditis elegans
Source: Gene Ontology annotations
Aspect: cellular component
Evidence codes: IBA biological aspect of ancestor

Genes annotated directly (1):
- apd-3 (AP-3 complex subunit delta;AP-3 complex subunit delta domain-containing protein): is active in, IBA

GO term: presynaptic endosome
An endosome present in the presynapse that fuses with endocytic vesicles arising in the presynaptic endocytic zone. This organelle is believed to be involved in regeneration of synaptic vesicles.
Identifier: GO:0098830
Parent terms: is a endosome; part of presynapse
